# embryonic peripheral glial cell 8

Organism: Drosophila melanogaster
Source: FlyBase phenotype annotations (phenotypic class, or the anatomical structure affected)

Embryonic peripheral glial cell associated with the intersegmental nerve (ISN) laterally to ePG7. It develops from neuroblast 2-5 (von Hilchen et al., 2008) and gives rise to a perineurial glial cell (von Hilchen et al., 2013).

Genes whose perturbation gives this phenotype (2):
- unc-5 (unc-5): unc-5<8> (embryonic stage) PMID:20223758
- cas (castor): cas<j1C2> PMID:18077143

Identifier: FBbt:00110111
Synonyms: ePG8
Parent terms: is a ectodermal derivative; is a embryonic peripheral glial cell
